Fetal parvovirus syndrome
Homo sapiens, Enrichr library Rare Diseases AutoRIF ARCHS4 Predictions

Set type: genes associated with a disease
Resource: https://amp.pharm.mssm.edu/geneshot/

Genes (200):
ASGR2, AARS1, SOAT2, PRKCSH, TAOK2, CAD, BLTP2, POR, LRP5, LONP1, SLC26A6, PC, URB1, FGFR4, UPF1, GJA4, ABCC2, BCL6B, HYOU1, TIE1, APOH, ATXN2L, GPC3, FASN, LRRC59,
ANGPT4, APOA2, CGB3, SMPD4, CLUH, TRAF7, UNC93A, PCSK9, REEP4, POM121, ITIH2, DNM2, PDIA3, ATP7B, FADS2, SLC6A8, SNRNP200, KHSRP, PIEZO1, ILF3, RRBP1, POU5F1P5, FUS, IGFBP1, PRPF8,
SUPT6H, ADIPOR2, SEC23A, DHCR7, MMP15, ACIN1, ERVV-2, VARS1, APOB, DHRS2, C5, NOP9, AGT, TF, CALR, ITIH3, DOCK6, PDIA4, LMNB1, ACLY, CNOT1, FGA, BAG6, SREBF2, PSMD3,
TJP2, BPIFB2, KIFC1, CGB5, PRPF19, RASIP1, APOM, SURF4, ISM2, ASGR1, AHCY, CCNE1, SND1, HDGF, HUWE1, C2orf72, LARP1, MMRN2, SMG5, DAZAP1, PDIA6, COL27A1, NOMO2, EIF3B, F2,
SPTBN1, TFPI, ERVFRD-1, PCYT2, NPLOC4, CGA, HNRNPL, FZD4, SMLR1, DDB1, SLC25A1, MATN3, MOV10, TMEM214, A2M, PKN3, NOTUM, SRRT, NOMO1, UGGT1, TAF15, VAV2, HNRNPA3, DHX38, TM9SF4,
GPAM, PRKDC, RPN2, HCFC1, RPL23AP47, ATAD3A, TRIM28, CDH5, PRRC2A, INCENP, HDLBP, FLT4, GTF3C1, GCN1, ALDH4A1, EPHB4, SERPINA7, COL18A1, SLC39A7, ACSS2, KDM5C, MOGS, SERPINF2, PLXND1, MST1P2,
GABRE, TGFBR3, SLC1A5, KDR, SREBF1, CGB8, EIF4G1, STAU1, SERPIND1, SLC4A2, SYMPK, DUSP9, FGG, RP11-12A20.12, DLL4, ASXL1, PTBP1, FGB, U2AF2, GPR32, MDC1, P4HB, ARFGAP1, SLC39A14, NCAPD2,
LMNB2, GATAD2A, PLCG1, AMBP, AFAP1L1, NID1, AHSG, MCM3AP, FADS1, DDI2, DDX11, LSS, MVD, RCC2, SEMA4G, CARM1, GLUD1, HIRA, PBX2, GPT2, EIF3C, UBR4, GANAB, PKLR, POLD1
